BIOCARTA_STRESS_PATHWAY
Homo sapiens, MSigDB C2, Enrichment Map gene sets

Genes (24):
- MAP2K4 (mitogen-activated protein kinase kinase 4)
- MAPK8 (mitogen-activated protein kinase 8)
- NFKB1 (nuclear factor kappa B subunit 1)
- MAPK14 (mitogen-activated protein kinase 14)
- CASP2 (caspase 2)
- JUN (Jun proto-oncogene, AP-1 transcription factor subunit)
- RIPK1 (receptor interacting serine/threonine kinase 1)
- NFKBIA (NFKB inhibitor alpha)
- MAP2K6 (mitogen-activated protein kinase kinase 6)
- TNFRSF1A (TNF receptor superfamily member 1A)
- IKBKG (inhibitor of nuclear factor kappa B kinase regulatory subunit gamma)
- MAP3K1 (mitogen-activated protein kinase kinase kinase 1)
- TRADD (TNFRSF1A associated via death domain)
- IKBKB (inhibitor of nuclear factor kappa B kinase subunit beta)
- MAP4K2 (mitogen-activated protein kinase kinase kinase kinase 2)
- ATF1 (activating transcription factor 1)
- RELA (RELA proto-oncogene, NF-kB subunit)
- CRADD (CARD and death domain containing adaptor protein)
- TNF (tumor necrosis factor)
- MAP2K3 (mitogen-activated protein kinase kinase 3)
- MAP3K14 (mitogen-activated protein kinase kinase kinase 14)
- TRAF2 (TNF receptor associated factor 2)
- CHUK (component of inhibitor of nuclear factor kappa B kinase complex)
- TANK (TRAF family member associated NFKB activator)
